Organism: Homo sapiens
Source: ChEA3 tissue library, retina
Content: genes co-expressed with the factor in samples of this tissue

Co-expressed genes (300):
MYO5B, RPS6KA6, FBXL13, LL0XNC01-16G2.1, TASP1, CTC-344H19.6, PPM1J, OR5P2, GRM5, ARHGAP10, IFT38, SPTBN4, CACNA1I, PTGR3, ATF7IP2, NEK10, RP11-481A20.10, MID2, CFAP65, KIAA0825, RFFL, NTM, GPR75, BBS5, CCDC146,
AC072061.2, STPG2, KRT40, RP11-379K17.9, SLC5A7, RP11-822E23.6, GAN, PIWIL1, ZBTB24, ZNF441, PER2, CFAP263, VIPR1, FGGY, MFSD11, PCSK1, ZNF229, GPR155, ARHGAP26, GGT4P, ACTR3B, GAGE2A, TAOK3, CEP112, KCNJ9,
MC4R, MAPDA, ZNF157, ZNF256, PIWIL4, CCDC40, PDZRN4, SAMD15, PTPN20CP, KRT17P1, TRAJ23, RIMS2, SYCE1L, TMEM266, CTD-3092A11.3, RP11-554L12.3, OR2L13, AC025335.1, SYNPR, PCDH15, LYST, TMEM220, IQCH, SCN4B, MYOM2,
VPS13D, RP11-265D19.7, CH17-184J24.1, OR1H1P, ZPBP, UST, BCO2, NPHP1, BBS9, TRBV5-8, TREM2, DRC9, KRT8P46, BCLAF3, C11orf71, WDR7, CCR6, PCCA, GABRA6, ARHGEF9, RNF152, TECTB, AL121578.7, SGSM1, OR7E11P,
CFAP47, TRAJ12, FNDC7, ITPR2, RP11-632K20.7, GRID1, GABRA1, LILRA4, DNAH7, EML6, TRAJ22, GSTM5, FCGR1A, UBL5P2, ZNF808, CLEC6A, PRDM5, DNAAF11, WWOX, OTOG, GAL3ST1, CYCSP1, ULK4, ZFP82, KLHDC9,
CCSER1, SLC7A14, DMD, DNAH2, ZNF17, DISC1, SYDE2, GPATCH11, ABI3, ZNF544, CCDC102B, PLA2G4C, FMN1, WDR20, ZNF611, SELENOV, CD47, ANKS3, ZXDA, ETFBKMT, RGS9, LNPEP, BP-2189O9.2, ZNF791, RPL7AP64,
GRK7, PHLPP2, SH3TC2, CBY2, SFMBT2, FCN2, UNC79, SCLT1, SNX27, BRD10, DAO, RESP18, FOLH1, OR7E47P, SATL1, AGT, MCUR1, PWWP2AP1, OPN4, SLC2A9, SOX18, GSAP, ANO2, ZBTB7C, HTR1E,
USH2A, ZNF91, GJA10, CEP192, MATN1, ZNF483, NMS, GUCA1B, PARD6B, RASAL3, CD163L1, ATP8B4, CRIPTOP7, KRTAP10-5, B3GALT4, CTXN2, RPGRIP1, PPP2R2B, SNX29, AKR1C6P, RP5-1187M17.10, SIPA1L1, RASSF2, VN2R17P, CCDC127,
TANGO6, ALG1L8P, ZNF782, ANO3, FAM169A, VWA8, TUBGCP5, DGKE, SYNE3, TTBK1, FCRL4, EFCAB8, SEPTIN12, ZNF835, RP4-791K14.2, HLA-DRA, HPRT1P1, MC5R, CLEC3B, AC004019.10, TTC39C, RP11-132E11.3, SV2B, DNAJA1P6, ZNF236,
TASL, CNKSR2, FRMPD2, FABP9, IGHJ4, TIGD4, TSKS, IGKJ4, RP13-157F18.2, GPR174, OMA1, AIPL1, LMTK2, HEPACAM, REG1A, AIF1, PDE6A, SYT14, IGKV1-6, KRTAP5-3, RP11-566K19.5, MECR, SLC25A33, SPMIP2, RP11-32B5.2,
C3orf86P, KNCN, ABCA4, GPR34, IGKV1OR2-118, AXDND1, ZC3H6, GAD2, CEACAM21, KIR2DS2, MTATP6P16, OR2L3, MTCO2P1, SDR42E2, SLC7A9, APOC4-APOC2, RBP3, RP11-812E19.10, PRPF19P1, ZNF880, LRRC37A15P, TMEM239, CASP1P2, ARL2BPP6, RP11-10L12.1,
TRDJ2, NF1P6, NF1P4, DDX60, RP11-69H7.2, AC007204.3, THUMPD3P1, TNFSF8, FAM27D1, OR1J1, SOHLH1, DDX11L16, SP7, LRRC39, RP11-343B22.2, RP11-189G24.2, MTCO2P18, RP11-751L19.1, CCR5, FTLP10, RP11-226P1.1, CMB9-14B22.1, MTND2P14, NF1P10, DPY19L1P2

Transcription factor: ZNF525 (zinc finger protein 525)
